neural crest cell development
Sus scrofa, Gene Ontology annotations

The process aimed at the progression of a neural crest cell over time, from initial commitment of the cell to its specific fate, to the fully functional differentiated cell.

Identifier: GO:0014032
Parent terms: is a stem cell development; part of neural crest cell differentiation
Child terms with annotated genes: neural crest cell migration (20); cardiac neural crest cell development involved in heart development (6)
Aspect: biological process
Evidence codes: IBA biological aspect of ancestor; IEA electronic annotation

Genes annotated directly (1):
- SOX8 (SRY-box transcription factor 8): involved in, IBA

Genes annotated directly: involved in, IEA (6):
- TCOF1 (treacle ribosome biogenesis factor 1)
- SNAI2 (snail family transcriptional repressor 2)
- KLHL12 (kelch like family member 12)
- CDH2 (cadherin 2)
- KBTBD8 (kelch repeat and BTB domain containing 8)
- NOLC1 (nucleolar and coiled-body phosphoprotein 1)

Further genes annotated to more specific terms (21):
- CDC42 (cell division cycle 42)
- SOX10 (SRY-box transcription factor 10)
- HAND2 (heart and neural crest derivatives expressed 2)
- EDN1 (endothelin 1)
- NRP1 (neuropilin 1)
- SEMA3A (semaphorin 3A)
- RADIL (Rap associating with DIL domain)
- EDNRA (endothelin receptor type A)
- PHACTR4 (phosphatase and actin regulator 4)
- PHOX2B (paired like homeobox 2B)
- ERBB4 (erb-b2 receptor tyrosine kinase 4)
- NRP2 (neuropilin 2)
- SEMA3C (semaphorin 3C)
- FN1 (fibronectin 1)
- GFAP (glial fibrillary acidic protein)
- PITX2 (paired like homeodomain 2)
- SEMA3D (semaphorin 3D)
- HTR2B (5-hydroxytryptamine receptor 2B)
- JAG1 (jagged canonical Notch ligand 1)
- SEMA3F (semaphorin 3F)
- CORO1C (coronin 1C)
